# host-mediated suppression of symbiont invasion

Organism: Rattus norvegicus
Source: Gene Ontology annotations
Aspect: biological process
Evidence codes: IBA biological aspect of ancestor; IEA electronic annotation; IMP mutant phenotype; ISO sequence orthology; ISS sequence or structural similarity

A process in which a host inhibits or disrupts the entry of a symbiont into a host cell.

Genes annotated directly (9):
- Ifitm3 (interferon induced transmembrane protein 3): involved in, ISS; IBA; ISO
- Nbn (nibrin): involved in, IMP PMID:22850678
- Ifitm1 (interferon induced transmembrane protein 1): acts upstream of or within, ISO | involved in, IBA; ISO
- Tmeff1 (transmembrane protein with EGF-like and two follistatin-like domains 1): involved in, ISS; IBA; IEA; ISO
- Rad50 (RAD50 double strand break repair protein): involved in, IMP PMID:22850678
- Trim11 (tripartite motif-containing 11): involved in, IBA; IEA; ISO
- Mre11 (MRE11 double strand break repair nuclease): involved in, IMP PMID:22850678
- Trim26 (tripartite motif-containing 26): involved in, IBA; ISO
- Fcnb (ficolin B): involved in, IEA

Genes annotated directly: involved in, ISO (13):
Apcs, Cd74, Ciita, Grm1, Ifitm2, Lrrc15, Ly6e, Mid2, Ptx3, Snx3, Trim5, Trim56, Trim8

Genes annotated directly: involved in, IEA; ISO (4):
- Trim10 (tripartite motif-containing 10)
- Trim25 (tripartite motif-containing 25)
- Trim31 (tripartite motif-containing 31)
- Trim59 (tripartite motif-containing 59)

Identifier: GO:0046597
Synonyms: blocking of symbiont entry into host cell; negative regulation of viral penetration into host cell; prevention of symbiont entry into host cell
Parent terms: is a innate immune response; is a host-mediated perturbation of symbiont process
